# spermatogenic failure 21

Organism: Drosophila melanogaster
Source: Alliance of Genome Resources disease annotations
Evidence codes: IEA electronic annotation

A male infertility due to acephalic spermatozoa that is characterized by acephalic spermatozoa, reduced sperm number and impaired sperm motility that has material basis in homozygous mutation in the BRDT gene on chromosome 1p22.

Associated genes (2):
- fs(1)h (female sterile (1) homeotic): implicated via orthology, IEA based on BRDT (Hsa)
- tbrd-1 (testis-specifically expressed bromodomain containing protein-1): implicated via orthology, IEA based on BRDT (Hsa)

Identifier: DOID:0070163
Synonyms: BRDT-RELATED CONDITION; SPGF21
Parent terms: is a autosomal recessive disease; is a male infertility due to acephalic spermatozoa
